positive regulation of apoptotic signaling pathway
Sus scrofa, Gene Ontology annotations

Any process that activates or increases the frequency, rate or extent of apoptotic signaling pathway.

Identifier: GO:2001235
Synonyms: positive regulation of apoptotic signalling pathway
Parent terms: is a positive regulation of signal transduction; is a positive regulation of apoptotic process; is a regulation of apoptotic signaling pathway
Regulates: positively regulates apoptotic signaling pathway
Child terms with annotated genes: positive regulation of extrinsic apoptotic signaling pathway (28); positive regulation of intrinsic apoptotic signaling pathway (28)
Aspect: biological process
Evidence codes: IBA biological aspect of ancestor; IEA electronic annotation

Genes annotated directly (3):
- TRIM39 (tripartite motif containing 39): involved in, IBA; IEA
- ING5 (inhibitor of growth family member 5): involved in, IBA
- RPS3 (ribosomal protein S3): involved in, IBA

Genes annotated directly: involved in, IEA (8):
FAS, WNT5A, DAB2IP, SP1, TGFBR1, TRAF7, IFNB1, PML

Further genes annotated to more specific terms (54):
TP53 G0S2 TNF NACC2 SFRP1 SIAH1 AGT NCK1 SOD1 TRAF2 BAX BBC3 CYLD WWOX CD40LG VNN1 BCAP31 INHBA NUPR1 BID LCK TP53BP1 NKX3-1 RIPK1 GSDME
SFPQ RPL26 STYXL1 TLR6 TNFSF12 LTA FASLG AGTR2 TNFRSF12A CLU TNFSF11 THBS1 RNF183 S100A8 FADD PAK2 FBXW7 BECN1 BCL2L14 BOK MYC TLR4 HTRA2 POU2F2 MSX1
BCLAF1 LTB ATF3 FIS1
